Organism: Homo sapiens
Source: Probes & Drugs

Targets (4):
- HDAC1 (histone deacetylase 1): biochemical pActivity 5.2
- HDAC10 (histone deacetylase 10): inhibitor; biochemical pActivity 6.6; cellular pActivity 6.6
- HDAC6 (histone deacetylase 6): biochemical pActivity 5.41
- HDAC8 (histone deacetylase 8): biochemical pActivity 7.24

Compound: TH65
